Experiment (factor, PMID, method, cell type, species): FOXO3 22982991 CHIPSEQ MACROPHAGES MOUSE
Species: Mus musculus (genes given as human orthologs)
Database: ChEA3, literature ChIP-seq library
Content: genes bound by the factor in one published ChIP-seq study

Putative targets (1748):
SMPD1, TENT2, ULK2, SGCB, CMPK2, INTS7, ANKLE1, COQ10B, THUMPD3, SDHC, NDUFB6, TBC1D15, KIF1C, CALR3, CEP55, HIF1AN, PCTP, CDCA7, HSPA4L, SRPRB, PSME2, POP4, DDX21, FZD4, TSC1,
MTF2, AP2A2, SERINC1, BBIP1, ZPBP2, PSMG4, GGNBP2, SLC17A5, NFE2L1, DUSP1, ZFYVE16, TYW3, NFAT5, RELA, TMEM41B, CLNS1A, MVB12B, RHBDD1, TMX1, MTX1, B3GALT6, ITFG2, SPG7, USP1, YME1L1,
CTNNA3, UBR4, ALG12, POC1B, HDHD2, POMP, CTSO, PSMB7, FARSB, TIMM9, SCARB1, SIKE1, DNAJC30, RING1, SOS1, HNRNPL, BCKDHA, CC2D1A, COG8, TBCE, CRY1, KAT7, RACK1, ARPC4, STRAP,
GIPC1, TOP3A, TMEM116, TACC3, ADO, CEP68, RPF1, GEMIN7, CLASP1, TRA2B, PPIG, NDUFB7, PAICS, MTERF3, LRRC58, MLEC, DHODH, EDC4, TMEM143, GSAP, SETDB2, ZBTB34, CHIC2, STX12, TPX2,
NFRKB, CCT4, CD47, RAD17, IGHMBP2, UQCC2, NTAQ1, NUP153, DDX46, ARF1, PAK1IP1, TSFM, PPWD1, SNRNP25, VTI1B, ANKRD52, AIMP1, CHKA, HDHD5, IPO9, ECD, ILKAP, ABCD4, REV1, MAP3K7,
RABL6, BAZ1B, RBM26, PLEKHM3, WWP1, TBC1D10A, FAF1, SUMO1, DPY19L4, SURF6, LMTK2, MIMS1, POLR3K, LCORL, DARS2, NIPSNAP3B, DENND1B, CAPN7, BOD1, ASB3, HYOU1, SMNDC1, CTU1, EBAG9, YEATS4,
RPS27, DDX60, TMEM219, CNBD2, CDC42SE2, ATP6AP2, MTMR10, MIER2, WARS2, EEF1B2, TMEM127, AVL9, VPS33A, ACTN4, FRG1, BDP1, DAND5, ABCF2, ACOX1, HSP90AA1, MOB4, FUS, HDLBP, IGFBP4, OSBPL7,
DNTTIP1, YEATS2, MAPKBP1, ZSCAN22, WDR33, PTTG1IP, KDM5A, ATP6V1H, SLC15A4, MRPL58, TPGS1, SPG11, TCAIM, CDCA8, FAM227A, NDUFAF5, SGO1, KAT8, TUBGCP5, WDR45, ATG5, TRIB3, INTS10, TRMT10C, PDP2,
TXNDC15, SLC50A1, QRICH1, MICU2, ARGLU1, RRAGA, PSMB1, FBXL12, TPK1, ANKRD12, CHTF8, COPB2, LRR1, POLR3D, TRDMT1, RSU1, FIZ1, DNAJC19, ETFRF1, GBA2, TSEN2, SMOX, PSMD2, HPRT1, ARHGAP17,
PSME3, YWHAQ, NDOR1, ENDOV, TCF25, CWF19L1, PPP2R2D, COA7, TPD52, PYROXD2, ACP1, CNOT3, RBM25, MED27, DHX40, CIAO2A, RTEL1, TNFRSF11A, IQCK, OCIAD1, FXR2, TMEM203, DHRS11, SNORA78, HPS1,
JMY, ABCA1, STOML2, KIF18A, MIS18A, TENT4B, ZFAND2B, RPLP2, RNF114, NRDE2, RABEP2, GOPC, PTPRJ, SCAF8, ATP6V1F, NDFIP1, CUL2, UBE2S, F8A1, CEP78, ITGA8, DOK1, ZSCAN21, WDR25, GLUL,
SLC20A2, DUS2, FUT4, METTL8, TXNRD2, NSF, GRWD1, EPG5, EML4, PIK3AP1, TSPAN4, GLUD1, ERMP1, STPG2, CTNNA1, NDUFC1, ZDHHC20, SLC12A7, PSMG3, GNPDA2, NAA38, PNRC2, PLAA, MIS12, VPS26B,
GFM2, POLQ, DNAJA4, MRPL20, FMNL1, PCGF1, ATP10A, AUH, TFG, E2F4, PKMYT1, ITFG1, ACAT2, SAP18, PIGH, NFU1, LRRC8B, VPS29, NDUFS7, CEP350, ACTR2, GGA3, SLX4IP, COX15, ANKFY1,
RIPPLY3, CANT1, PIMREG, NAXE, PRR14L, PPP1R10, KLF7, EIF3H, PSMG2, FYRD1, VIPAS39, FASTK, SLC25A1, MAFF, AFAP1, RPS23, PHF8, BANP, LEPROTL1, SLC49A4, KBTBD2, RAB6A, HPSE, KDM7A, KANSL3,
PPP1R3D, LCA5L, CHMP2B, CYTH2, EEF1D, MFAP3, TMED1, MBD5, SREBF1, MEA1, KRCC1, SNRNP200, RAN, CC2D1B, OPA1, NMNAT1, AGO3, LCLAT1, GOT1, SH3YL1, XPO1, YWHAG, HERC1, TXNL1, NUDT3,
KAT5, GTF3C2, AKAP10, HDDC2, RNF170, TOX4, ANLN, ZCCHC9, RAB24, TBC1D9B, NSMCE1, RUFY1, CCNF, SLTM, TCF3, PIGM, ZDHHC3, ZDHHC21, EPC2, MYL6, MRM3, CCDC71, NOP53, LRIG2, PRDM11,
RNF19B, CEP70, MTMR12, USP4, GPBP1, WDR12, CDADC1, HMBOX1, PCNP, MARS1, HOMER3, GOSR2, NGRN, STX18, XRCC4, ABCE1, SLC35A3, USP25, CBLL1, TUBB4B, NOP2, TTL, NOL10, TYW5, PAXBP1,
HNRNPC, PSMB4, SLC9D1, ATP5MC3, UBLCP1, EBI3, NCOA3, CNRIP1, ANKS1A, DFFB, CAMKMT, P3H1, TMCC2, DTX4, PLK2, STAT2, COG3, MANBAL, DOCK2, CLPTM1L, HMGN2, TMEM147, CLOCK, MRPL15, PLEKHF2,
PCYT1A, HACD2, HINT2, CEBPG, CCDC66, NDUFS1, BOP1, RABL3, MMAB, LDB1, DCTN5, DYNLT4, PRDX1, RPS21, SLC39A13, YWHAH, NIN, SCFD1, GTF3A, SMAD2, KNL1, ETFA, TMEM87A, BBS10, POLR3GL,
BBS2, RAP2B, NUTF2, OTUB1, GLCCI1, KLHDC1, NDUFA9, UTP20, SH3BP5L, WAPL, ITPKC, CUL1, RPS6, RWDD3, TMEM42, MRPL43, SS18, FARSA, NOP58, TPT1, WEE1, POGLUT1, SMYD5, PIK3C2A, RFC3,
COPRS, AP3D1, LRTOMT, MDN1, GPR107, POLE4, FDXACB1, NPHP4, EIF3A, NCLN, SETD3, MAU2, TSPO, MAP4K1, ARFRP1, VAC14, MAF1, SNX7, PPM1A, PRXL2A, BICD2, ACO1, RPL9, PRPSAP2, VAMP4,
WDR6, NFX1, CDC37L1, CAMK2D, XPO4, RAB31, ING3, REXO4, KLHL9, USP10, GGCT, NDUFB5, TNRC6C, HINFP, HSF1, SMIM13, DPP8, HARS2, SMIM14, THEM4, RNMT, DDX50, EXOSC10, DOCK8, POC1A,
ILF3, RAD52, INIP, SECISBP2, TEX14, CPQ, PHYKPL, UBE2B, GLOD4, MIEF1, ZMIZ2, PRRC2A, WDHD1, RBM4B, NPM1, PNPLA8, DDX59, MRTFB, MED17, AKAP9, APMAP, GADD45GIP1, DLST, RALGAPB, PEX7,
EXD1, PSPH, PTGS2, GATM, ARHGAP10, ARCN1, ARFGAP3, KHK, M6PR, PPIE, IL27, MKS1, MRPS5, AFF4, ANKRD11, TMEM59, TIMCC, MYCBP, RAC1, ZC2HC1A, CAB39, CTNNB1, PIGO, BTAF1, UQCRFS1,
SHLD2, STX17, CIAO3, ZBTB40, ALAS1, PMAIP1, TMEM192, COXFA4, TCEA1, PEX3, POLR2I, IDH2, TMED4, CAND1, DCTN4, MRPL16, NDE1, SNHG12, KRIT1, EAF1, UBE3B, USP5, PI4K2A, SESTD1, HAUS5,
CCDC43, MRPL57, SIRT6, MPZ, CCNC, SLC25A12, LYSMD3, MAEA, RECQL, ATP8A1, PGK1, POLR1H, AVEN, TIMM10, TSLIG3C, ERC1, ECHS1, AGK, KLHDC3, UBXN2A, FLII, PSMC5, RWDD1, PSMD7, PAPOLA,
GALNT10, TIMM10B, DYNLRB2, CHDH, PSTPIP1, PAN3, MTMR9, YTHDC2, SLC29A3, TRIM41, LYPLA2, PHRF1, YIPF3, ADSL, PITHD1, SMPD3, ZCRB1, EIF3D, TAP1, ZER1, TMEM208, MRPS35, TCHP, TMEM258, ME1,
MED8, GSPT1, ORC5, RAB13, RBPMS, TRIP13, DUSP8, ZCCHC10, CAB39L, MED25, PACRGL, NRIP1, MGAT2, ANKLE2, FBXO45, NFS1, DENND10, TOMM7, AGFG1, MED9, MAPK8, UBFD1, NKAPL, RBBP4, BASP1,
TEC, TRIM56, SLC35B1, EPB41L1, FLCN, POP7, ZBTB5, RER1, BLMH, SMIM7, RHBDD3, GMCL1, TRPM7, BRAP, EXOC5, ORC3, AARSD1, DPH3, KLHDC4, ACADSB, ADNP, LATS1, FBXL8, DPP7, GOLT1B,
CDC73, PTPN7, CFAP20, LARP7, OST4, CEP95, ARL2, IL10RB, EXT1, PHKA2, CCND3, MON1A, WDR41, COMMD3, HAUS2, SH2B1, SLC22A15, LYRM1, BRK1, DYNC1LI1, CHAC1, IDH1, TOP2B, GPR160, BCLAF1,
RINT1, SKAP2, MCOLN1, TMEM170B, CCDC90B, VPS35, VPS16, CARF, KLF16, SLC39A7, ATG12, FHIP1B, TRIM35, BYSL, PRMT3, SPDYA, SLBP, USP47, ZFP14, PARD3B, NABP1, EZH2, CENPF, SMARCA4, YIPF6,
STAM, UBE2G2, EMC9, FLVCR1, ZSWIM8, ARF6, TMEM242, PCIF1, CRKL, TXNDC17, JRK, DEGS1, NCSTN, COMMD4, NUP85, BCL2L13, GALNT11, METTL16, ZFR2, TIMM8B, PPP2R5E, SARAF, LYSET, RAD1, WAC,
DSN1, TCF4, SLC26A2, TNPO3, RNPC3, GSTM4, LXN, MRPS30, RNF115, ADH5, MAP3K4, VMA12, MAPK7, PTPN3, PHF7, GCFC2, PSMD3, ATRIP, SNAPC2, HEMK2, ALKBH5, TRIM14, SEC16A, EEF1E1, TMEM165,
NELFA, MLST8, EPB41L2, NDUFAF6, THAP6, SLC25A26, UROS, SMAD4, GTPBP4, MFN2, STAG3, ACTR1B, ZC3HAV1L, MDH2, RBSN, FAM151B, TEFM, ATP5MG, COG1, ZSWIM7, CDK19, FAM217B, DDX55, CDKL2, DAP,
ZNF276, EIF4G2, PRPF4, TMEM39B, KPTN, ESF1, LSM10, FDX2, NUBP1, TSN, PET117, MIR142, PRPF6, USP24, UTP3, PGAP6, RNF25, MAVS, SLC38A6, TRAPPC4, ARMC10, PTGES3, POLR1C, SDHA, PCMTD2,
TRAPPC10, TMEM11, DENND6A, SPECC1L, SLAIN2, MICALL1, EIF2AK1, NSRP1, ENTPD4, DCAF10, RPS2, PELP1, POLR2G, RBM5, EFTUD2, NMRAL1, RAB29, NDUFA6, KREMEN1, TMEM184C, THOC1, RPRD1B, CREBL2, MAP3K8, RAB1B,
SHC1, MCMBP, SHISA5, PSMB8, CHPF2, SFSWAP, METTL1, COG4, EXOSC6, PEX2, SLC16A6, KGD4, OPA3, ZBTB45, ATP5MK, NSUN3, NSUN4, SCPEP1, NUP50, AFF1, SNHG9, GPR19, IST1, INTU, SPATA7,
TMCO1, CWC25, FOXJ2, ENY2, ITPA, CTDP1, MACROH2A1, ZBTB43, ATP6V1D, RPL39, OXR1, SCO2, USP36, ZFR, TPRKB, CDKN1A, CIAO2B, BTD, PDCD11, ASCC1, DXO, PSMA2, MARVELD3, NTMT1, PLCB1,
RPL35A, HOOK1, ERAP1, ALOX5AP, STK11IP, EIF1AD, TIMM17A, USP46, MZT1, MRPL1, SPTY2D1, TGS1, CATSPER2, FKRP, MED20, MPST, CCDC127, BRPF3, MOB2, GLG1, CDK5RAP2, MTX3, NAA15, LYRM2, POGK,
P2RY2, ZBTB49, MTRR, DZIP3, ANAPC4, IER3IP1, PIGX, EHD1, COX10, RCBTB1, NAA60, TOMM70, GIT2, NAA16, SRSF11, CSF3R, RMI1, BUD31, CSTF1, ANXA11, ARFIP2, MOGS, HBP1, CDK16, ZDHHC1,
IL17RB, UBXN6, RBM39, YPEL5, LYAR, NUDT16, SLC7A11, DNAJC2, ATP13A3, ATRN, RPL34, KLHL26, FBXO38, EIF3M, NUP205, SDHAF3, STK38L, UBXN2B, PATL1, CHMP5, POLR1F, ALDH2, LUC7L2, CPNE2, VTA1,
CAP1, RAB18, AP5Z1, FBXW2, RBM6, CERKL, DNAJC25, KLHL27, YRDC, NRF1, TNKS2, PTCD3, SNORD49B, PAIP2, USB1, G2E3, PYROXD1, CYB5R1, UQCRC2, NMT2, ABCD3, MTBP, GPN3, ZBTB24, INPP1,
NOTCH2, VAMP1, CTNND1, TRAPPC6B, COPB1, NUP133, GORAB, S100PBP, BRAT1, CANX, DERA, NEURL2, NOP56, BZW2, KLC1, MTF1, PTP4A1, ZRANB2, MED14, DPH7, FNIP2, KLHL36, CCDC15, CDC16, CCNG1,
AP3B1, LIN9, ACOT7, AATF, PIK3R4, LRP6, PIP4K2C, USP33, CXXC1, B3GNT2, NPL, VPS9D1, TSSC4, GEN1, RIN3, RPL15, ZSCAN26, TACO1, GABPA, WDR82, TAF12, BCDIN3D, CNTRL, AP1AR, NIP7,
RB1CC1, DTX3L, KIF3C, SSX2IP, TIMM22, MTA3, ITM2B, FAM114A2, PIGC, METTL22, CLK4, MYSM1, NUMB, TRMU, RASA1, CLPP, ATG10, XPOT, RNFT1, GSTO1, SMC3, NPRL2, EEF1A1, CCDC124, NUP37,
MCPH1, PHKA1, MYO6, DEPDC7, ACBD3, SBF1, EMG1, CCDC171, EEFSEC, MIER1, DHX9, RRAGD, GTF3C3, NCOA7, RPP25L, YWHAB, MRPS33, RPL18A, ADAM17, OGA, MBLAC2, KLHDC2, USP21, CENPK, DOLK,
WDR90, CNKSR3, CRTC2, GRHPR, PALB2, TMED8, NAB1, GPAM, HIC2, SNRPE, WASL, AP1G1, ACOT4, CCNDBP1, POLD2, TMEM64, UBN1, AGGF1, PARPBP, SQOR, SMG1, RFC1, EIF4E2, GTPBP3, MOCOS,
CALM3, CCDC62, DDX6, MIF4GD, TTC19, WDFY4, SYNJ1, NSL1, YJU2B, RPAP1, TYMS, MLH3, NPM3, TM2D3, RAB33B, TXNL4B, FAM219A, SP100, ILF2, YKT6, STARD4, TAPT1, DYRK2, CAMLG, POLD3,
ADD1, PHOSPHO1, ZFYVE19, FANCL, VPS52, CSNK2A2, RAD54B, NCAPD3, TAF1B, RAPGEF6, ZFAND3, RBM33, NOC3L, SUDS3, FBXO42, OSGEPL1, ZFC3H1, ST13, CYB5D2, ACAT1, TMEM167A, NSA2, SAR1B, CD46, VPS13B,
SNHG6, ZC3H6, AP3S2, SNORD55, MED11, USP15, WARS1, CLCN3, SLC4A1AP, PRELID1, ETS2, THUMPD2, THUMPD1, MTDH, MBD2, VPS25, MRPL11, DIS3L2, U2SURP, CTNS, DDX17, SS18L1, LAMP1, FYTTD1, MEGF8,
LSM5, AFG3L1P, ALG14, TMEM101, SPN, CMTR1, GNAI3, DNAJB1, KBTBD7, RRN3, MCM3, SKA3, MAP2K5, MTHFR, RBM22, SLC36A4, FAM120B, OGFR, VRK1, ZUP1, SPTAN1, PRPF3, CEP83, LPCAT3, RBM8A,
PREB, NNT, ERLIN1, ICMT, ARMC6, RPL14, ANXA2, BRD4, CTR9, TMEM109, NSUN2, ELOC, DUS4L, NUP35, BCL2L2, BSCL2, ZDHHC6, UBA6, XTBD1, NANP, ATP13A1, SELENOP, ZC3H3, RPL29, DUSP5,
SLC25A20, SCCPDH, BRF1, PRELID3B, RC3H2, WDFY3, LONP1, PQBP1, OGFOD3, CISH, PRADC1, NSMCE2, DNAJC28, GK5, CSRNP2, PGM2, VCF1, RFXAP, CYCS, MAP4K3, H4C14, CHTOP, ZC3H4, TRADD, FASTKD4,
NR1D2, METTL6, GTF2E1, VMP1, RHOA, MRPL39, ANAPC13, TMEM9B, RNF214, KMT5C, CAPN10, RNF7, HBS1L, COG5, ZMYM1, SLCO3A1, MPV17, HTATSF1, ACER2, SLC61A1, NT5C3A, LRRC8C, ZBP1, NUSAP1, NBR1,
PGGT1B, FRAT2, ARPC1A, RHOT1, DCP2, DDX28, D2HGDH, LZIC, DCP1A, PTPRE, AASDH, TXLNB, IDI1, TRIM65, LPCAT1, TUBGCP3, PLRG1, TRMT44, NOSIP, RPL6, VDAC2, MRPL21, OXNAD1, TATDN3, FAU,
PLCG2, USP31, PPP1R12A, NPRL3, MCM4, SPCS2, PDIA3, NT5M, LAMC1, RARS2, NAA30, DNAAF4, UBE2K, MTCH2, MAN2B2, PARP11, SHARPIN, RABGGTB, UMPS, FBXL9P, TBCB, LZTR1, FAM222B, NAXD, PGP,
INO80, SRP19, CHERP, SERAC1, EMC4, HDAC5, THAP4, MTHFSD, ECI1, MOB1A, SNRNP70, SUGP1, POLDIP2, AKAP11, PTS, CNOT6, TIAL1, ERI2, GOLGA1, SREK1IP1, C12orf57, ZC3HC1, YIPF4, COA5, UBQLN1,
TSSK6, CCNL2, UBA2, MRTO4, LTO1, TIMM17B, MRPL52, ARPC2, CKS2, RPS9, WDR36, TTC14, PTPN11, NBAS, NDC80, EEF2, CIDEA, DNAJC8, PPP2R3A, TRMT6, FDXR, NDUFB2, AKIP1, UBE2D3, GRK4,
MIGA1, SETD7, HSPA4, WDR74, PTPRVP, SDHD, WDR19, PAN2, CSRP1, CLUH, FASTKD3, H2AZ2, PLEKHA3, SMAP1, FUBP1, AP5M1, NCK1, CALM2, WDR62, DYM, HNRNPA2B1, DDX11, JAGN1, NCF2, LETMD1,
SMARCA5, GPN1, SMYD3, FKBP8, CDK13, PPP2R2A, TPR, ALKBH3, MAT2A, BAD, ACBD6, ST3GAL6, UBE2Q2, IRF1, AGBL5, TMF1, ATP9B, PTK2, DENND1C, APIP, TRMT1L, DDX20, CETN3, CD37, HSPD1,
SLF2, CMTM6, GSTCD, PPIL4, MAGOHB, FAM3A, COMMD2, IRAK1BP1, COPS7B, SYNJ2BP, THG1L, CSNK2A1, FASTKD2, DDX49, PTGR2, CENPN, ARL5A, EXOSC7, HJURP, PHACTR2, HCST, BCCIP, DDX27, IFT52, ALDH3A2,
MAD2L1, KLHL11, AFG2A, GLTP, FBXO11, METTL3, HNRNPA1, RPL28, GET4, PPP6C, PRKN, GPATCH3, PPHLN1, TOR3A, BACH1, MED18, CPEB2, FLOT2, SPTLC1, CABYR, SRP68, GTF2H1, RANBP2, CEP250, EXTL2,
STX2, PTBP3, TUBGCP2, WDR45B, DHX30, ZC3H13, AKAP8, METTL25, SEC61G, CLN5, VKORC1, DNAAF10, HPS3, TATDN2, NUP188, EIF2B4, MAP3K3, DOCK5, PTPN23, PTAR1, R3HDM4, DPH6, CDS1, P2RX4, UBE4A,
SRSF6, ARMC7, ZMYM4, HNRNPA3, NLK, TSPAN5, NAGLU, PARS2, ABCC4, PTCD1, MRPS18A, ADGRG6, VPS54, CSE1L, UTP18, FKBP3, EXO1, HOOK3, PRMT2, VCL, PIGT, PDSS2, MMAA, NOL7, SIPA1L1,
LGALSL, GNG5, PPIL2, OAT, DDX39B, N4BP2, LARS1, DMXL1, TIMMDC1, PTPRA, LRRC57, EID1, PPID, MON1B, DBR1, SCYL3, VPS37A, SLC9A8, BTBD8, MICU3, RPS6KA5, TRIB1, STN1, TBC1D2, SMC2,
PIM3, RAC2, THRAP3, CSTF2T, ARL2BP, VDAC1, MTIF2, EFCAB7, PIK3R1, OXLD1, RNF4, NT5DC1, ARC, RNASEH1, NDUFV2, PDCD2, RTF1, UBE3A, YTHDC1, TUSC3, CCNL1, GTF3C1, CCNT1, MBD1, DRG2,
GNB1, ING5, JOSD1, TAF1D, TACC1, GNPAT, POLR2J, SLC30A7, ASPH, POLR3B, MEIS1, STK36, LYPLA1, TMTC4, PACS1, DDHD2, FOCAD, ORC6, PARP10, NME2, HNRNPUL1, MRPL53, PRPSAP1, NSUN5, PPT1,
TNIP2, ACAD8, TUFM, KLHL18, RNH1, VCPIP1, DTWD2, MAGOH, FOXP4, SEC31A, HEMK1, RIOK3, GSTO2, CCDC88B, FAM234A, TM9SF2, LRRC40, AGTRAP, ROCK1, SSNA1, RASGRP1, LACC1, SLC35B2, GPSM2, RBM43,
TRAF6, COPS5, DCAF17, DOP1A, PIP4P1, CUTC, TSG101, MLF2, ANKRD10, UBE2R2, OAS2, NRBP1, BANF1, DSTN, RPL26, ESPL1, RIC8B, RHEB, ABI2, SNRPG, OMA1, RXYLT1, PABIR1, KIF3B, IQCB1,
APBB1, BET1, MPLKIP, ZKSCAN8, SNRNP35, CSF2RBP1, RNF123, RPL37, SDF2, DRG1, PHF20, EXOSC3, ASB7, COA6, COX5B, CD164, SMCHD1, CACTIN, ITGB1, MOSPD3, YAE1, CEP85, EXOC2
